TORC1 signaling
Schizosaccharomyces pombe, Gene Ontology annotations

A series of intracellular molecular signals mediated by TORC1; TOR (target of rapamycin) in complex with at least Raptor (regulatory-associated protein of TOR), or orthologs of, and other signaling components.

Identifier: GO:0038202
Synonyms: TORC1 signal transduction
Parent terms: is a TOR signaling
Aspect: biological process
Evidence codes: EXP inferred from experiment; IBA biological aspect of ancestor; IC inferred by curator; IDA direct assay; IEA electronic annotation; IMP mutant phenotype; IPI physical interaction; NAS non-traceable author statement

Genes annotated directly (12):
- lam1 (Ragulator-Rag complex subunit Lam1): involved in, NAS PMID:29199950
- lam4 (Ragulator-Rag complex subunit Lam4): involved in, NAS PMID:29199950
- sck1 (serine/threonine protein kinase S6K family Sck1): involved in, IPI with tor2 PMID:22976295; IEA
- mip1 (WD repeat-containing protein): involved in, EXP PMID:17046992
- sck2 (serine/threonine protein kinase S6K family Sck2): involved in, IPI with tor2 PMID:22976295; IEA
- psk1 (serine/threonine protein kinase S6K family Psk1): involved in, IPI with tor2 PMID:22976295; IBA
- toc1 (Tor complex Tor2-interacting protein 1): involved in, IPI with tor2 PMID:18076573
- wat1 (TOR complex subunit Wat1): involved in, EXP PMID:17046992; IMP PMID:36481249
- lam3 (Ragulator complex subunit Lam3): involved in, NAS PMID:29199950
- tor2 (TORC1 serine/threonine protein kinase Tor2): involved in, IMP PMID:17046992; IDA PMID:22645648; IDA PMID:22976295; IBA
- tco89 (TORC1 subunit Tco89): involved in, IC PMID:22645648
- lam2 (guanyl-nucleotide exchange factor Lam2): involved in, NAS PMID:29199950

Complexes and other annotated entities (1):
- Ragulator complex: involved in, NAS PMID:29199950
